# Nr5a1

Organism: Mus musculus (genes given as human orthologs)
Source: Harmonizome dataset JASPAR Predicted Mouse Transcription Factor Targets 2025
Set type: transcription factor
Association: target gene-transcription factor associations predicted using known transcription factor binding site motifs
Measurement: association by computational motif search

nuclear receptor subfamily 5, group A, member 1. The protein encoded by this gene is a transcriptional activator involved in sex determination. The encoded protein binds DNA as a monomer. Defects in this gene are a cause of XY sex reversal with or without adrenal failure as well as adrenocortical insufficiency without ovarian defect. [provided by RefSeq, Jul 2008] (NCBI Entrez Gene Database, 2516)

Genes (2500):
PRAMEF7, SPIN2B, SYCP3, VN1R5, ZNF34, DEFA6, KLK1, PRL, ALYREF, EIF1AY, OR5P2, SPOP, H2AL3, KRTAP4-5, OR4C15, OR5B3, MSANTD5, MRGPRX1, ZNF429, LILRB5, CLDN34, CSTA, SSX4B, MAGEA10, FBXW12,
SERPINB9, RDH16, SULT2A1, IFNA7, POTEA, GZMB, GBP6, FAM9B, KRTAP4-3, OR2AG2, OR8G5, H4C15, OR5AN1, OR8K3, NLRP4, CELA3A, CD300LF, HSD3B1, LY6S, CES2, CYP3A5, PCDHB5, OR4A16, LOC107987479, SPATA31F1,
PRSS2, ZNF233, OR7E24, OR10AD1, ACOT1, ZNF845, H2BC13, FPR2, CDC5L, SIRPB1, SENP2, AADACL4, OAS1, VN1R4, RNASE3, OR5H15, IRGM, OR10AG1, BCL2A1, AKR1B10, OR2T5, OR4C46, PHF11, CYP4B1, NAT8,
SERPINB6, OBP2B, SERPINB1, SERPINB3, SERPINA3, KLRC1, PPP1R2B, APOL3, C1R, OR4B1, CYP4F8, TRIM5, ZNF780A, CLEC2D, KRTAP10-11, CES1, OR4X2, RBMY1D, OR14C36, DHRS7, FZR1, ZNF724, TAS2R14, OR1N1, DPEP2,
KBTBD4, NDUFS3, C1S, TCL1B, OR8B12, UPK3B, SERPINC1, PATL2, PRPF38A, ATP6V1F, CYP2A7, ACAA1, NDUFAB1, OR5K3, H2AB2, UBE2V2, DSG1, BTBD2, OR6B3, OR5K4, OR9I1, SPSB2, NLRP1, ENTPD4, OR5AL1,
IL11RA, PDHX, SPNS1, ACP4, SLFN12L, LYNX1, ACAD10, CMC4, KLRB1, LY6G6F, CD209, OR3A1, RNF26, TRIM43B, CWC22, RFC2, TERB2, SPATA31G1, BCL2L12, GALP, CBARP, SAMM50, ZFP30, NFKBID, OR10A3,
ZSCAN21, PLA2G12A, MRPS35, OR10H2, C4A, MLXIPL, CLEC1B, CSRP1, GSDMA, BRMS1L, IVD, AGGF1, SUN1, SLC25A15, SLC6A11, DDI2, EIF4A3, GNRHR, APIP, SRP54, TMEM92, OR8H3, PDPK1, NANOS2, MPLKIP,
CLEC4C, OR10A2, ZNF274, MMP1, EMG1, RBPJ, TNFRSF10D, SLC38A1, RBM17, NUDT16, CPT2, NPR2, SRGN, RCAN1, TAC4, SCO2, PON3, ALPP, CELA1, OR7D4, CHD9NB, PNLIPRP1, CD200R1, DPPA2, OR4D10,
ZNF691, OXSM, KHDC1L, OR2D2, B2M, ATP5MGL, PPP4R3C, MAGEE2, MOGAT2, KRTAP4-1, TMEM39A, OR7G1, OR5T2, ITPKC, TP53RK, ERVFRD-1, GOLT1A, CCDC106, ZNF865, AARS1, CHPF2, UGT1A3, KDM4C, SGK3, CEND1,
PTTG1, COQ4, SFTPA2, ZFP36, SLC6A9, DDX19B, DHTKD1, SOCS4, SDHAF1, COX5B, KDF1, COMTD1, GTF2F1, TOMM20L, UCMA, CDCA8, GUCA1B, YJU2, SDSL, FAM177A1, SNN, PYROXD1, VPS72, LRRC25, KATNAL2,
FBXO15, FBXW9, ABCC2, LCE5A, TSPAN32, SLC34A1, TAF1D, CXXC1, OR5D18, S1PR4, RSPH10B, APOC2, H2BC4, MAOB, ANKRD44, BPIFC, CD79A, AEBP2, CYCS, SOAT1, CHIA, CYP2F1, NPRL3, RIPOR3, SLC35B2,
GIMAP5, OR6C76, LIAT1, TRH, CACNA1A, FRAT1, GPR156, SNF8, SPATA17, NNT, MRPL16, ATP5MC3, SEC14L3, CFAP276, PRSS56, TAGAP, ZC3H14, TCF7L2, ABCB1, VWA3B, FAM149A, CACHD1, COXFA4, TMEM161A, HOOK3,
AKAP5, MTHFD1L, CDC34, GDNF, SEC14L5, COL3A1, RNF7, SFT2D1, MRPL35, OR2Y1, PLIN4, OR5AC2, OR6C6, NEU2, LEPROT, LRFN3, BRCC3, TEX13B, APOC1, TRAPPC12, TAMM41, CLCA4, OR4L1, KRTAP5-2, MUC3B,
C1QTNF9B, FITM1, HRNR, MAGEB6, UNC13D, ZNF775, OR2W1, TLCD5, CSTB, PTH1R, PRKD2, SNRNP27, SAP130, NFAT5, TEDDM1, PRRC2B, MS4A6A, ZFAT, TAAR8, SLC5A9, CYP4F2, ANKRD13D, ZC3H12A, LOC112694756, OR7A17,
SLC25A21, SAP30BP, IFT54, ZFPM1, MRPS2, TSPAN10, PRDX5, TBC1D13, OR52A5, LHFPL3, UGT1A6, OR7G2, GABPA, P2RX7, DEFB4B, TRIM6-TRIM34, OR4F17, OR52R1, PDCD1, TAS2R13, ATP6V1G3, AKAP4, SECISBP2L, CHRNA4, CALML5,
CYP4F3, LIMS2, RNF125, HEYL, TACR3, CTU1, ATP13A3, UBE2Q2, PARP9, KANSL3, RFT1, TTYH2, NPPC, AIFM3, SIRT3, GLS2, KASH5, CRLS1, SFXN4, ARPC1B, PNMA8B, POLRMT, PDE4C, BBC3, PFKFB4,
H2AX, ACOT9, SPECC1, CTSH, SNRPA1, PRR23B, PRKAR2A, LAMTOR5, OXT, PLA2G15, HSPB1, CRKL, TMEM82, LY6G5C, DMBT1, MEIOB, MCM7, MAN1B1, MSANTD1, SAXO5, CEACAM16, ATP6V0D2, PLCD4, LGALS3, PLB1,
PMEPA1, MTHFD2, DEFB121, CHRAC1, PTPN1, OR10G3, TCAF2, LDHB, OGN, GPX1, TRMT44, AOC1, TRIM58, AIFM2, TAF10, SMCO2, FAM50A, PEX19, TRIM50, TYMS, AGXT, TPST1, TNFRSF1A, PHKA1, DSN1,
ST8SIA3, JAGN1, ODAD2, TBC1D21, METTL24, CDK2AP2, GASK1B, EZR, LIPH, HSPB6, KCTD21, XIRP1, OR8D1, UQCC5, ANTXRL, C3AR1, CCR1, TTC5, HAX1, VHL, STIMATE, FHL2, ABHD14A, IFRD2, AP1G1,
GSDMC, ANKRD35, ARL2BP, HAVCR2, REXO2, FXYD1, MANBAL, XRCC2, PIGY, ATG14, MYO1F, SLC6A17, ACTL6B, CLEC12B, TBC1D14, NANOS3, PPP2CB, TRAF3IP3, HEATR9, WHAMM, L3MBTL2, ACY3, PRDX3, HIGD2A, NOP16,
OR5P3, MASP2, CDAN1, ANKRD23, LRIG3, ATIC, NAIF1, GPR141, TMEM171, CCDC120, DAGLA, MTFR1, ODF1, OR4S2, KLK6, SLC39A2, TEFM, WWP2, KLK11, TMEM242, RPS9, NECAB3, REC8, OR4D5, SHD,
DEGS1, MADCAM1, BAG3, CMTM6, CBFA2T2, RPS6KA5, PCMT1, LATS1, CST3, ECI2, OR7G3, ALDH3B1, DPH2, DDX4, ZFYVE19, ENO1, LRRC45, SNRPD2, HSPE1, EIF2AK4, PPME1, ARMH3, TTF2, CBR1, SPATA31H1,
PLA1A, DPP3, PRPSAP1, MRPL24, OR5BS1, MAPK1, SLC5A4, AFG1L, LATS2, IL15RA, PAX9, COQ5, YTHDF3, OR2AK2, TXN2, ISM2, FABP3, HNRNPH2, SMIM22, GPT, COL4A4, COL4A3, OR4C45, ZNF473, SYNDIG1L,
SLC25A35, KDM5B, TNFRSF25, OR10X1, KHNYN, NAALAD2, FAM174A, LTB4R2, DCST2, CIB4, RNF126, DNAJC17, DDX19A, HADH, PM20D1, WNT2, ST6GALNAC4, PYROXD2, CCDC174, ADAT3, ITK, MYCN, MIOX, TCP1, ATG4A,
KIR2DL4, SLC38A7, NGRN, KMT5A, UBE2Z, ATP5PF, PRSS55, OR5AP2, BLM, OR4C12, KCTD20, DNPH1, CUL2, PPP2R5A, RBMXL1, SLC26A5, AGPAT4, NFKBIZ, AFG2B, BCL11B, KRT16, NCOA3, HDAC11, CFAP52, MAPKAP1,
SYT12, FSCN2, MIEF2, TMEM91, PRLHR, SLC10A5, FABP12, ENTHD1, SLC9A8, MAPK1IP1L, DOP1B, DENND2D, LYZL4, RAMP2, SMYD5, SLC2A6, ADH7, SRSF1, PPP2CA, TDRD9, SYK, BANF2, UGT1A7, SAA4, SF3B5,
PHF14, BRIP1, MORF4L2, FOXJ3, ABCB11, ESYT2, ITIH2, NDUFA3, DDX56, TRMT61A, PRKCSH, IYD, AK1, AGMAT, RFPL4B, PALM3, PIGU, HSF4, PHB2, BPIFA1, CYP2R1, PPP1R9B, SMC4, EBF4, GALNTL6,
PGPEP1, JMJD1C, FEM1C, UTP25, SLC26A9, PTRH2, BRCA2, RDH11, ASB6, MRPS9, TBC1D9B, OR5K2, NGLY1, IFNL2, LCK, TMPRSS6, ETFDH, RABEPK, OR4K15, LCN12, KLHL34, OR8K5, WASF3, RPS6KA3, ZC3H10,
OR1D2, TEX19, SLFN11, CSF2RB, RPL39, SELENBP1, PIGQ, NHLRC4, ASPRV1, MAPK8IP3, RAB4B, CHAMP1, NEDD4L, MRPL18, OR9K2, FSCN1, KIRREL3, PACSIN2, GRXCR2, LDHD, CHST15, OR10G9, CNRIP1, TBC1D22A, CCL23,
KCNF1, FMNL3, NPHS2, CPQ, SLC5A7, CCDC12, ANG, ULK1, CORO1C, PMIS2, CCER1, PACS2, SLC22A9, ZC3H6, MORC2, ATP5F1C, GADL1, STRA6, LTBP3, OR2H1, ZXDC, GRID2, RXFP4, COL2A1, GLTPD2,
CROT, ECT2L, NEK10, OXCT2, TSG101, XRCC1, PINLYP, SPAM1, SLC22A5, TEDC2, GMPR2, HEMGN, USP27X, SLC25A38, KISS1, PI16, EIF4E, MAP6, MPDU1, TOMM22, MIGA2, DTWD2, STC1, MRPS25, RPL38,
FANCI, ABCC1, CFAP161, ATG2A, MGST2, SYNPO, TEX11, NSD3, RPAP3, SPAG1, TSEN2, TMPRSS4, WDR59, TADA1, ACOT8, SPMAP1, ACADS, CORO1A, GMNN, MDM4, GJD4, MOB1A, DUX4, DPEP2NB, SUPT20H,
EPS8L1, ACSBG2, SCN4A, MCRIP2, IARS1, HERC1, NDUFAF1, FXYD2, VASH1, PDIA3, CATSPER2, BLNK, ACBD5, LSM4, WDR24, FAM114A1, DYNC2I2, KY, PFKFB1, TSC22D2, GFRA3, CTC1, FAM151A, NAA15, SELENOK,
KAT8, HSD17B14, YPEL1, SRRM3, CRX, CKS2, XCR1, SPINT4, NEK8, TLCD1, PEX11G, CNNM4, FCHSD2, CYTH3, PRODH2, HSD17B6, ZFP42, PNPLA8, AMHR2, GALNT2, NFATC3, CD247, TCP10L, DHPS, SYSRN,
PPY, ABCC6, RAMAC, RAET1G, FAM237B, TMEM17, OR11A1, SYS1, TNP1, SLC15A1, GSDMD, TRMU, RPF2, GPR142, SOWAHD, KRTDAP, PSD2, RNF141, PPP1R13L, POLR1G, CLPX, PPIL2, YTHDC1, TANK, CSTF2T,
ATP5PO, BPHL, CAPN12, ABHD14B, CYB5B, ZNF143, CMSS1, ATXN2, MALL, ZNF414, PARP1, DGKB, TTC28, TSKS, NLRP5, PLEKHS1, PLP2, CRYBA1, GTF2H2C, NR0B1, KLF17, ASPM, FSIP1, RMC1, PRKCG,
OGFR, RGSL1, WASL-DT, MTM1, IHO1, MAFK, USP35, SLC22A14, CSDE1, PTCRA, DSG4, COG6, SEC14L4, TBC1D2B, VSIG2, PLA2G5, OR5W2, ZNF239, SRSF10, AAGAB, SRSF4, IRAK1BP1, DUSP22, PPP1R26, DHRS7B,
LTN1, LPCAT1, RRS1, ETV3, PNLDC1, POLR3F, TIMM9, PADI6, METRNL, STX7, DCDC2B, SIRT1, LDLR, PDZD2, LRCH3, ARID5A, UNG, HNRNPF, IFNGR1, ALKBH5, PHLPP2, ZNF597, TRIM22, HYAL3, PIDD1,
SLC4A10, TRPM6, SAYSD1, FDX2, DECR2, EAPP, KRT7, CDON, SKA1, RIC3, RHCE, EPOR, RPL37A, BFAR, MAGOHB, THY1, SMARCB1, TTC32, CHRM4, EYA3, IFITM10, NOP58, DKK1, PLD6, TFIP11,
MRPL37, GDF3, CLDND2, RBM22, LRRC32, TBX4, ATP9B, PSMC4, DHX8, CD37, PROSER3, RNASE1, C1RL, SHBG, MBOAT7, CASP6, HDHD3, ZNF628, BBS5, BBS4, TAL1, MSANTD2, EPG5, PFKM, FBH1,
SETSIP, G6PC1, ARSK, SKIC3, SPICE1, DNAJC5G, RIOX1, SUPV3L1, NOTO, ATP5MJ, OR4E2, NXPH1, ANAPC5, MFGE8, TRAPPC6A, BLOC1S3, ANKRD16, SS18L2, ASCC1, MAP2K7, PMF1-BGLAP, HIGD1B, MOCS1, ZNF526, CPA4,
PHB1, ENPP6, DRC10, LSP1, HEMK2, COX6C, PROM2, TMEM220, TSNAX-DT, DBT, PSD3, UBE2G2, OTOP2, ZNHIT3, SLPI, GREP1, RSPH3, IL5, OTUD6A, HNF1A, NOL3, MUSK, LAMP1, BRCA1, MCL1,
S100A3, RAB29, PXMP4, WDR77, CIMAP1C, ALS2CL, LRRC69, SLC61A1, LIPT1, PDE4A, TRIM28, ASPDH, SNX20, AMOT, TOPAZ1, GTF2E2, LMBRD1, C2CD3, CPLANE2, NUPR1, MRPS18B, PCYT2, OR8D2, PABPC3, AIFM1,
ARHGAP19, UBE2Q1, SYCP2L, DGKE, FOXN4, ZC3H8, SNX13, NVL, LMNTD1, DSCAML1, BLTP3B, ARF5, ADAD2, RHCG, SEC24B, HDX, RCC2, POFUT3, GMFG, HOXB3, PRELID2, LIME1, HSPD1, RASSF9, KIAA0040,
MED12L, PGAM4, CSTPP1, ACOX2, NPL, STK16, GLB1L, ITIH6, PNOC, THAP4, MMAB, EXTL1, BICDL2, TMEM161B, BAZ1A, TNS4, SLC30A3, TRAM2, SHROOM1, RDH13, DOK7, SOX17, NAPB, UQCR10, IL18R1,
IDI2, CLHC1, EPHX1, RPS28, NDUFA7, SPRYD4, SLC4A1AP, TIMM50, EIPR1, WFS1, GPRC5B, KLHL40, PFDN5, POM121L2, DNAJA4, F8, ARL16, HGS, SNX31, TMEM200C, AADACL3, RNF139, LHCGR, ARFGAP1, ERG,
SMIM5, ZCCHC13, CETN1, PURA, PLCB3, TSR3, EIF3I, GNPTG, TMEM234, TERT, TRIM54, CTPS1, RAB33B, SLCO6A1, SERPINA2, HTRA1, NECTIN4, POLR1B, OSBPL1A, PSPN, MBL2, MAPK9, DAB2, USP45, SLCO1B1,
ANGPTL1, PABPN1, PKP2, B4GALT5, SLC1A1, PDAP1, BUD31, PRSS53, TECTB, RABEP1, SLC44A5, DUOXA1, DPH7, OR51B6, SLC23A1, PDE9A, EFNA4, RNASEH1, N4BP3, RHBDL1, PLP1, TLCD4, CENPW, SNAPC1, SLITRK3,
C8G, ITGB4, SH3BP1, TGFB1I1, TAS2R46, ACOXL, SLC5A10, CCDC68, KAT2B, TBC1D23, SLC35C1, RRN3, APOL6, PDLIM4, HS1BP3, VPS33A, TEPSIN, KHK, OR4C11, KRTAP7-1, DMTF1, ACSBG1, SNX10, EFCAB7, PLXND1,
NLRP9, SSH3, GALK1, PLET1, CLMP, EVC2, ADAM21, COL9A2, GCNT1, OR6C65, VPS4A, OR51T1, VWA5B2, COASY, ZSWIM4, FUNDC2, TOX4, DBR1, LIN7B, MFSD12, AGMO, NCAPG, SSUH2, CCDC33, MSN,
PISD, ALPK2, TBXA2R, MCMDC2, TMEM238, FCER1G, LZIC, NMNAT1, OR1S2, RAB1B, MPEG1, OR4C16, SBDS, PLSCR3, GCHFR, PMEL, RFX8, MRPL30, GSTP1, STEEP1, SLC30A10, PCDHA9, NPPA, ETF1, RORA,
OR1A2, CERS4, KCNH8, FYCO1, ABCC12, TRMT9B, TADA3, ARPC4-TTLL3, STARD3NL, SOST, DQX1, WDR54, DCLK2, GAL3ST1, MGAT5, CD22, MICOS13, ZNF747, PCSK1N, CMC2, CENPN, RHEBL1, FBXO27, BLZF1, SLC17A7,
COX6B1, KCNA3, FAM186A, RPN1, GRAMD2B, GNAI2, RASL11A, HSD17B4, VSTM4, XPC, LSM3, CRIPTO3, PARD3B, SSTR4, CALCOCO2, PLA2G6, LRRC61, PKN1, STX18, PHAX, MS4A13, SPACA6, MEFV, RASSF6, SHOC2,
BBIP1, BRDT, CLPS, APEH, TRIM72, MAP4K5, EIF5A2, PRM2, DCLK3, LRR1, SPMIP10, BPIFB1, SMIM13, SMYD1, KRT4, GARIN5B, ASCC2, SLC25A4, IPPK, GFY, GATA1, BHLHA15, CRYBA4, COQ3, PSME3,
TCF20, TMEM61, FZD5, HYOU1, PXMP2, OR2A14, CEP295NL, DLGAP1, TMEM167A, SLC48A1, TMEM51, NRN1L, GCGR, AP3M1, DDAH1, CD69, TUBA3C, DAAM1, AKT2, LRRC34, ERGIC3, IFNAR1, SERPINA1, TENT2, ERICH4,
RETNLB, RND2, PCDHA2, STX8, RLN1, KPNA2, ZKSCAN2, RAPSN, MSGN1, SIGLEC9, OR5F1, SMIM31, AARS2, RNF182, MAD2L1BP, NIPSNAP3A, MTNR1A, IFT80, TMEM44, SPCS3, TIPRL, MRPL51, NCAPD2, AKAP9, OVGP1,
CD300LD, AQP2, RETN, CACNA2D4, EMP1, BTBD3, LOXHD1, MELTF, SAE1, GPR174, PCDHA11, CABLES2, PRSS27, CBLN3, ULK3, EXT2, KRTAP13-3, UFC1, RNF151, RPS2, TRIM27, COL15A1, ADGRL4, CWF19L1, NEURL3,
PCGF5, SPEM1, PKN2, NBAS, LY6K, EFEMP2, PSMA2, AGBL3, TESC, DDR1, THNSL1, ENKUR, XRCC6, ACTL6A, TNNI1, VTA1, BGLAP, TRPC5, LRRC4, PLA2G2A, KANSL1, GBP2, HSH2D, CADM2, ACSF3,
TYR, BNIP1, VWCE, CA5A, DNAJB13, TEC, SLC11A2, CLCC1, SPINK9, MLH1, GAPDH, TIGAR, TCEAL6, SLC6A3, CRTAM, HAUS7, SYCP2, TMEM184B, CD7, EGFL7, XPR1, SPTBN5, APH1B, NR0B2, ANAPC15,
UCP1, PALM, ATG4C, MRO, SLC27A5, LRFN4, LRRC37A2, RTKN, KRT82, KPRP, PSMD1, TPH2, TACR1, RECQL5, SMIM12, RGS9BP, RPS6KB1, TUBD1, UXT, ZNF721, HOXA2, LRRC66, MARK4, SFRP4, TCEAL9,
MRPL47, GSTM1, GALNT12, CHCHD5, FGF23, RLBP1, ACTA1, CMTM8, EPS8L3, TMEM232, OR6S1, PLAC8L1, ITIH3, DNLZ, FOXL3, ALDH1A2, VTCN1, NIBAN2, PHF24, STIP1, TMEM53, HAVCR1, NCCRP1, OSBPL11, DEFB131B,
CDRT4, PCDHB12, ALLC, FILIP1L, SLCO1A2, PGAP6, GPR107, CNOT8, FCN1, CPSF7, OR10K1, PMP22, DLGAP2, MRPL42, FFAR1, PCDHA8, KRIT1, ANKIB1, OR52E6, PDGFC, NDUFA12, TMED6, ASB5, TMEM240, DNMT3L,
GUSB, TRIM40, STRN4, IBA57, ELOF1, FMN2, AICDA, TMEM179B, CATSPERT, HAL, TFF1, CD101, DNMT3B, OR8A1, ASCL4, TUSC2, HEATR3, IGFBP4, RNFT1, MXD4, ERFE, FAM111A, FHIT, COL11A1, FDFT1,
SYCN, GPR87, HSPA1B, SEC23IP, AGPAT5, CLASP1, CYBRD1, CTAG1B, ACD, POLR1E, SLC22A6, TRAPPC9, TGFA, LRRC38, DLX4, SLC22A13, ADAM20, DEPDC1B, TRAPPC3L, OR2L13, PCDHA6, FAM124A, SLC24A3, TTC36, COQ10A,
SH2D2A, NOD2, PZP, TEK, IRAK1, IFT38, SMIM47, KRT33A, MMADHC, APOC3, HINT3, PCDH12, DIDO1, RIPK2, CSRNP3, ASCC3, WDR35, MSRA, PABIR1, CSF2, CD177, FBXO33, ROM1, BTC, UFM1,
CDKN3, RNASE6, ZC3HAV1, PRPSAP2, SH3TC1, TONSL, LRP12, GSTA5, OLFM3, HTR3A, ARRDC4, LYSMD4, LRGUK, DGKH, TTC38, KRT15, INMT, KRT14, ACP6, P2RY1, PCSK7, GPX2, YIPF1, MMACHC, SIRT2,
GGCX, ACOD1, OR10Q1, CHTF8, OTOF, UTP4, DERPC, VMP1, SSTR5, PRXL2B, CCDC78, GP1BB, TIMCC, ITPR2, LRRC3C, USP11, EPB41L4A, SLC6A20, CATSPERG, ALKAL2, RHBDL2, WASHC4, AVPR1B, PARM1, PCDH18,
SCUBE2, PJA1, COMT, KLHL12, GRK1, H2AC4, CYP2J2, CEP41, EGFL6, RNF216, KIN, GREB1L, OR2J2, ANKRD37, MS4A8, MOCOS, EXOSC9, ADTRP, SLC17A1, PRICKLE2, FAM76A, EXOSC6, ODAD3, PDGFRL, TAF6L,
FES, PLBD1, RANBP6, GLIPR1L1, HDAC3, PTPN13, TMEM178A, USP7, IL23A, PSMD12, CD164L2, HTRA2, PIPOX, BPIFA2, BNIP5, RING1, ZG16B, SMG1, HBS1L, MYLK, PPP1R27, PNN, HLA-DRA, SBF1, TSSC4,
DOK3, TMEM72, ECHDC3, TMBIM1, NANOS1, MRPS30, DYNLT1, HACD2, TPSB2, PDP2, TRIM46, CNOT10, NME6, LRG1, GDAP1, SMARCAD1, MLF1, ADAMTSL3, EIF2B5, CCDC66, CERS1, POLR1A, GJB5, MRPL41, NEDD8,
UBL5, MED12, HOMER3, ALOX12, OR10W1, CDHR4, CCDC87, CCS, SEC14L2, KIF21A, RNF10, CCDC175, PEX39, NSMCE1, C6orf89, OCEL1, YLPM1, SEMA4B, TAF1B, FOSL1, SLC37A4, NELFA, CRB3, PSMD13, HEBP1,
FAM234B, COX15, CUTC, DNMT1, GCLC, TICAM1, SPMIP8, SLC7A4, NDUFS7, SPATS1, ECSIT, ITGAX, OPTC, RNASEH2C, PSMD4, MSTO1, CCDC134, SLC34A2, PSMF1, NLRP10, ACTR5, PCYT1A, GRIN3B, SAPCD2, TCAIM,
SAXO6, SYCE2, B3GALNT2, HVCN1, NUDT5, IL17RE, PI4KB, HAUS5, VAC14, TRIM13, BOD1L1, THRA, CCR6, PPM1K, NDUFA10, LUC7L, SLC35B1, GNRH1, TESMIN, FANCM, TOP1, CD180, LAG3, MED15, SLC25A19,
UGGT1, FKBP6, MLLT6, GTF3A, RWDD2B, METTL16, MIER3, WFDC11, FANCA, CCDC107, RRP1B, FAM13C, CGN, TLE6, DNASE2, PCNX4, HKDC1, SYNJ2, UBA2, NPEPL1, RPL18A, CFAP107, CEP192, FAM131C, ABHD16A,
OR51M1, IL12RB1, BIRC3, SMIM39, ACTR6, TARS2, WDHD1, SLC25A18, BNIP2, INCENP, ASB16, FKBP8, NUSAP1, OCSTAMP, CCR8, RPS19BP1, TMEM128, CDH17, PDE11A, SUPT20HL2, CCNJL, SNUPN, ADGRF3, ELOVL6, MRPL10,
LRRC46, DYTN, FNBP4, COX8A, G6PC2, MED29, PAF1, POMP, HMGCS2, ARX, ALG13, PIGK, IZUMO2, SLC38A3, PRSS54, SELENOM, ZBTB12, SPATA45, SLC39A3, FBXO21, EIF4G1, INTS10, TPM3, UFD1, TRAFD1,
TMEM126B, ITGAE, BRAT1, MPHOSPH6, MYADM, PHACTR3, ANKRD54, EIF3CL, CATIP, TULP2, GTPBP3, FGFR4, MRPL40, SSR4, IDH3G, ARL15, SOD3, PKN3, FCAMR, SDHB, TMEM218, INO80B, KIFC2, ZFTRAF1, IPO7,
THSD4, CIMAP1A, HHLA1, CBY2, DUSP21, SENP6, PLXNA3, FTL, SPATA6L, DOT1L, SLC25A42, ECM2, HEXA, SMG9, EEF2, LARP4, SLC4A9, SEBOX, SYP, RPL6, CCDC74A, COPZ2, GADD45GIP1, BYSL, MED20,
AKAP13, RNGTT, PCDHGA10, CARMIL2, FKBPL, SLC16A11, ZC3HC1, CDK12, PGBD5, SHFL, S1PR3, ADORA2B, PIF1, GHDC, MIER1, TPRN, LZTR1, UPRT, PABPC1L2B, PRRX2, PLD3, SYNGR1, GSTO1, MS4A2, MAN2B2,
KLHDC4, AOX1, MYEF2, ZMYND10, ATAD5, PABPC1L, ZBP1, COPRS, TMEM270, GLT6D1, ARAF, COX4I2, BMP3, ART5, OR6C70, GSG1L, PYCR3, SP5, TP53INP1, DOC2A, PECR, TMEM169, GPHA2, CENPI, CPLX4,
HORMAD2, PIAS1, CIAO3, RAD18, USP48, BID, MMP19, GPR17, AMBRA1, RPGRIP1, SAT2, CPPED1, PLPPR5, UROC1, DHX16, FAM199X, SLC12A5, ARL14EP, PLA2G1B, SERPINE3, PRNP, PTCH2, RRP9, UBTFL1, OR4X1,
LYVE1, RIMKLB, OGDHL, TMEM205, MDFIC, PDF, TRABD, CRB2, CCDC159, RPSA, UBA52, DEDD2, EEF1A2, MDH1B, FASTKD2, LYRM2, YIF1B, FXR1, ATP2A1, WDSUB1, H1-2, MAP7D2, APOO, USP32, ZNF428,
RBX1, BRICD5, CLTRN, ANAPC1, KCNS3, HDGF, ZNF510, SLC20A1, MRPL34, MMD2, TREML2, STX6, TMEM134, AURKAIP1, DNAJB9, MYG1, DEF6, ANXA6, ELANE, PDCL2, ARHGAP12, HDAC5, DCT, RBMX, GSX2,
NAGK, OPN5, GCM1, P3H1, SNAPC5, KCNS1, SCPEP1, USP39, NPAS1, PTH2, CDK2AP1, REXO4, CREB3L3, SAFB2, SPMIP2, PKLR, MDN1, CAB39L, SETDB2, TRPM7, ZYX, RPS15, MBOAT4, LAMTOR1, TOMT,
TSPAN31, GAPDHS, CDK19, HSP90B1, FHIP2B, ELL2, SLC25A31, A1BG, PDXK, POLG2, SMIM19, SLC20A2, NRF1, TMIE, DBNDD2, NCR1, ATAD2B, KCNJ16, KLB, SPATA2L, ATRNL1, DNAH17, ZBTB32, PGM2L1, STK35,
DDRGK1, CLEC4A, LAMTOR2, MLST8, CEL, LYPLA1, FBLN1, COMMD7, GALNT10, GRIA1, EMC9, CIDEA, GOLGA3, APOF, PGGHG, KMT5C, LARP1B, NQO1, PARVG, OR10C1, PDE6A, KDM8, ERCC3, SSC4D, TRMT2A,
RANBP1, CYSLTR1, NDUFB5, DSCC1, CCDC61, GAMT, FAM193A, SGTA, NDUFC2, SNX15, TMEM40, BATF, CNGA2, BLVRA, INSL3, PAK1IP1, ALDH1A1, ARHGEF12, H2BC18, OR5M11, LRRFIP2, FUZ, DIMT1, MATN1, RBSN,
NR1H3, ACP2, ITLN1, WSB2, ODF2, SLC6A2, DSG2, MARCHF2, ZNF398, HMCN1, PRSS23, AQR, VPS51, PRPF19, ACAN, WNK2, CIAO1, TMEM127, HOXA7, SCN1A, TMEM63A, HLA-DMB, H1-8, GEMIN7, UEVLD,
ARHGEF1, ATP6AP1, TRPV2, COLEC12, BTBD16, EIF2B3, MEDAG, PCDHGA5, COPS6, TMEM253, MSANTD4, PLEKHG5, ID1, MYT1, RPS27A, HPDL, DNAJC8, KCTD19, PDCD1LG2, PRDM11, GNPDA1, THOC5, TNNC2, KCTD14, ARHGEF38,
NEDD1, OSBPL7, DUSP10, GABRR2, PXYLP1, SPINK7, KLF1, BNIP3L, YKT6, MLKL, SLC35F2, CATSPERH, OPCML, ZNF446, TVP23A, DDX23, CCL27, STYX, CKLF, GRHPR, TRPV4, MRTO4, UBR4, EMC1, ZNF451,
SCTR, HSPA9, MSRB1, SPC24, PLPPR2, MRAP, NTN1, HOXA4, UBQLN1, SLC9A7, BOLA1, ARPC3, KCTD15, ADNP2, SAMD5, VSTM2B, UBE2E1, BSCL2, MED19, CCDC194, CFH, INS, ACADL, PDE1A, ERICH5,
CRAT, PRSS33, FGD5, GDF5, PTPN20, RBPMS2, RPS11, PIGM, NFATC4, BUB1B, SPAST, PLA2G3, VSIG10, ANKMY1, ZNF469, PSMD5, GNL3, PBRM1, RNF167, IL36B, ACTR8, EDN2, P2RY10, GPATCH1, PLPP3,
KICS2, GKN1, GGCT, USP25, HDHD2, DEXI, SLC16A12, DCAF4L2, KTI12, NLRP3, DNASE1L3, ATP6V1E2, CD244, TTPAL, AGTRAP, KLHL30, VWA3A, UBXN1, TBXT, CNIH4, RALGAPB, ZNF839, AOPEP, TET3, DEFB105B,
SLC36A4, TNNI3, SULT4A1, POGLUT3, SH3YL1, SEC24C, TMEM170B, ECM1, MNX1, DUS2, NLRP2, POLR1D, ZYG11A, TFRC, MYRF, IQCN, GML, NOP53, FADD, GYG1, PPM1A, MMEL1, CKS1B, SFTPD, VMAC,
RNASEH2B, EPHB4, ZZZ3, GABRR1, KCND3, CDCA4, FGF4, MIURF, SLC36A2, PCDHA1, GUCY1B1, PCBD2, DCP2, NOAZFP, PRCP, DDIAS, MTG1, ABHD17C, ZNF180, NMRK2, TRIM56, ACO1, LNP1, GTF3C2, UQCRQ,
SPOCK3, RAET1E, APTX, PHGDH, ATP5F1E, SH3BGRL, SPEM2, TSSK6, KBTBD12, PCSK4, URM1, TULP4, METTL4, MACROD2, ZRANB1, CHCHD2, PPRC1, MS4A3, ZNF354A, ERLIN2, BNIP3, AQP6, PDE7A, CHDH, SMDT1,
NAGA, PHETA2, BMP6, RPLP1, KIF18A, METTL15, ANGPTL8, NHLH1, SRSF6, ARHGDIG, MBTPS1, TRDMT1, MNMIP1, IL17F, CZIB, HDDC3, KLHL27, ADAMTS1, PGLS, CPA1, MED27, BTNL2, ABRAXAS1, UBE2N, AMN1,
RPS17, SLX4IP, ARL6IP1, ACKR2, TNIP1, CPXM2, PLAAT5, TDRD1, CXCL3, MAP3K10, MCM6, LYZL2, P2RY2, DAPL1, PDS5B, OPN1MW3, MYH1, CLRN2, UHRF1, RBP7, SYTL3, CCDC8, MYBPC2, BDH1, PRR5L,
MON1B, ADORA2A, PPP1R3B, S100A4, DDTL, ANTKMT, MRPL33, TMEM239, BCL7A, OSBPL5, LTBP4, PCBP3, MAGEB5, ADAMTS17, ZMAT1, FDXACB1, DDX55, PPTC7, CYP26B1, LNPK, KYNU, ANKDD1B, MAGEB16, ADRA2A, SYNE2,
NIBAN3, CTNNA1, TYK2, STARD3, IL20RB, IFT52, GPR179, AADACL2, CSN1S1, DVL3, UCHL3, PALMD, MANEA, SIAE, SERP2, OLAH, SAMD4A, PRIM1, BLOC1S6, PIP5K1A, TBCA, RNF5, TBC1D32, HUS1B, LRRC71

Link: https://ncbi.nlm.nih.gov/gene/26423
